Disease: CORTICOSTERONE METHYLOXIDASE TYPE II DEFICIENCY
Species: Homo sapiens
Database: Rat Genome Database disease ontology annotations
Description: This disease is an autosomal recessive disorder caused by a defect in the final biochemical step of aldosterone biosynthesis, the 18-hydroxylation of 18-hydroxycorticosterone (18-OHB) to aldosterone. This enzymatic defect results in decreased aldosterone and salt-wasting associated with an increased serum ratio of 18-OHB to aldosterone. In CMO II deficiency, aldosterone can be low or normal, but at the expense of increased secretion of 18-OHB.
Identifier: DOID:9008415
Synonyms: ALDOSTERONE DEFICIENCY II; CMO II DEFICIENCY; CORTICOSTERONE METHYLOXIDASE TYPE 2 DEFICIENCY; FHHA1B; HYPERRENINEMIC HYPOALDOSTERONISM, FAMILIAL, 1B; Hypoaldosteronism, congenital, due to CMO II deficiency
Parent terms: is a autosomal recessive disease; is a Hypoaldosteronism
Evidence codes: IAGP association of genotype and phenotype

Genes annotated directly (1):
- CYP11B2 (cytochrome P450 family 11 subfamily B member 2): IAGP from ClinVar; IAGP from OMIM; IAGP from ClinVar PMID:10720073; 14 more
